PMC5677954-41536 2017 9 MOESM2 ESM.csv--ABL1 ABL1
Homo sapiens, Enrichr library Rummagene kinases

Study: PMC5677954
Set type: gene sets mined from supplementary tables of open-access papers
Resource: https://rummagene.com/

Genes (43):
ACTB ADIPOQ ADM AGT AGTR1 AGTR2 AHR AKT1 AKT2 AKT3 AMBN ANXA2 ANXA2P2 APC AQP1 AR ATF2 ATF3 ATF4 ATM AVP BAX BCAR1 BCL2 BCL2L1
BMI1 BMP2 BMP4 BMP6 BMPR1A BMPR1B BRCA1 BRCA2 BTRC CALCA CASR CAV1 CBL CBX2 CCL2 CCNA2 CCND1 COMMD3-BMI1
